EBC1 LUNG
Homo sapiens, Enrichr library Cancer Cell Line Encyclopedia

Set type: genes highly expressed in a cancer cell line relative to other lines
Resource: https://portals.broadinstitute.org/ccle/home

Genes (79):
ST7-AS1, SMIM2-AS1, DGKG, AGFG2, KRTAP4-1, CIMIP2C, STX19, TNFRSF11A, AADAC, LRRC46, HCG4, KMT2E-AS1, ACAD10, GTPBP10, LOC100505839, TTC27, VPS50, ZNF19, TMEM71, FRMD5, LOC100505875, MFAP1, BIRC6, ACOT11, FLJ37201,
C9orf43, ESPN, GOLM2, NCBP3, HAS1, DNAAF3, SLC30A6, EIF3J, CPSF4, IDS, PDAP1, PLXNA4, KCNJ5-AS1, FAM185A, LCA5L, NME5, LOC100507568, MYH16, LOC100507244, LOC100506713, TRMT61B, CYSRT1, AKAP3, PSMC2, LOC284804,
DNAI4, SHC4, TCHP, TMEM185A, RINT1, LOC645212, RNF32, IQCH, SPG11, DISP2, DNAH2, SLC4A1AP, DUS4L, WDR35, SMURF1, KLHL4, CFAP69, LOC100129961, ZKSCAN5, CATSPERZ, ULBP3, ZPLD1, ATG16L1, LOC201651, LOC152225,
ST7, NDP, CFAP54, MGC14436
